GATA3 (GATA binding protein 3) (part 4 of 9)
Homo sapiens, GTRD 20.06

Method: at least one ChIP-seq meta-cluster of the factor in the promoter, -1000 to +100 bp from the transcription start site

Bound genes, continued:
TTC23L, RNU6-1021P, LCA5, SIDT1, AC015712.7, ATP6V1G1P4, SLC39A4, COQ10A, P2RX5, CDK10, AC133550.3, LINC01353, ENSG00000260641, ZNF142, ENSG00000258529, ST3GAL2, TNFRSF12A, ANKRD33BP1, RN7SL615P, BSDC1, TMUB1, ENSG00000227706, CHN1, PTGR3, ZNF37BP,
COX17, FMR1, GREB1L, LRP6, ENSG00000237525, ENSG00000275372, ENSG00000226445, RMND1, SARM1, AC243585.2, CPNE8, WIPF2, ZNF621, AC005944.1, ENSG00000257497, AC073389.1, RPL36AL, SNORD53B, SLC25A53, ENSG00000249069, AC103563.2, PXDN, ENSG00000228144, MRTFA, NAB1,
RPL26P4, AL451069.2, RASL10A, MT-ND5, TTC21B, FAM120B, CDKAL1, SIRT5, ATXN7L1, SNORD38B, RECQL4, ENSG00000276805, GREM1-AS1, ENSG00000279029, LOC105371062, ITGB3BP, ACAP2, AL049775.2, NXF1, CHST7, MRPS18A, AK9, PDE4D, AF287957.1, WDR35,
GCC2, NODAL, ZKSCAN8, EXOSC8, PROCA1, LOC107986951, ZNF736, ENSG00000280232, NTRK1, XIAP, CYP1B1, DPF1, DLG2, YBEY, SCML4, VAC14-AS1, MAZ, AC004817.3, ENSG00000250522, FOXD1, PIK3IP1, ENSG00000260249, ABT1, PPBPP2, PCDHGA12,
MGST2, VPS13A, EIF2B5, ENSG00000273701, RN7SL492P, ZNF436, ENTPD1-AS1, TNKS2-DT, ENSG00000255104, KLHL6, TMEM191A, AKR1B10, AC068418.1, STK32B, IDH3G, CROCCP2, AKAIN1, SMDT1, LINC01082, GRK6, PGAM1P5, AGAP2, ENSG00000228956, OR51F1, RNU6-394P,
ENSG00000172974, HPS6, RNU7-23P, GJA1, MTHFR, CBX3, COA7, CLOCK, CFAP206, APH1A, CMPK1, GPR171, ENSG00000227028, JAZF1, DPH1, FLRT1, TBC1D10B, LTC4S, AL023806.1, CRY1, FRS3, TGFB3, RNU4-83P, B4GALNT3, BRINP2,
KDSR-DT, OR5B19P, GNA13, NR6A1, CLPTM1, NBPF12, LINC01303, RNU7-156P, CD68, RSKR, ADSL, BOLA3-DT, OSCAR, E2F7, BLTP3B, FICD, ENSG00000233333, SIKE1, TMEM69, RN7SL258P, RHOQ, AC008966.2, RPL7AP82, FOXRED2, GTF2H2C,
WHR1, ATP6V0E1P1, AC084036.1, RPS2P46, VPREB1, PCYT1B, TRBJ2-2, PPARG, NPTX1, LINC00484, ERGIC2, RNVU1-18, AL162400.2, SAMD13, GRK4, MTIF3, PHKA2, RPS18, EID1, MYBBP1A, MAK, ENSG00000231547, ENSG00000234705, ENSG00000257763, GPSM3,
MORN4, C1D, DUS3L, PYGO1, UEVLD, ZNHIT1, LRMDA, ENSG00000227262, DNAJB13, SEH1L, AL160411.1, FARP1, MIR302D, ATG4C, ENSG00000267685, RPL39P28, ENSG00000247735, TRABD, MFAP2, RPL12P25, ZNF320, MED27, SOX8, LINC01708, HSPBP1,
AP000355.1, STXBP4, SLX4, S100P, CISD3, BLMH, CD163L1, MYDGF, LINC00471, NKD2, CLVS1, PLPP5, CFAP263, FEZF1-AS1, MBTPS1, LRRC8D, LINC00967, WSB1, CAMK1G, FOXO1, ANKH, ENSG00000283528, BCL2L2, NR4A3, RPL18AP4,
PEX19, ZNF200, MAB21L4, DYRK1B, BCAS2, SLC67A1, CYP1A2, MIR617, ENSG00000217041, ENSG00000213172, ENSG00000120341, RASSF9, ENSG00000231569, PAK2, CATSPERG, AL139230.1, PCOLCE-AS1, COX7B, SAMD9L, RAP2C, RNU4ATAC16P, ING3, ENSG00000223813, RPL32P25, PRKCE,
ENSG00000250496, AC016700.3, CBX3P2, ENSG00000240759, TLR1, AP005120.1, ENSG00000270336, SHLD1, AC022467.1, ACE2, SNCAIP, SBF2, HCFC1R1, COPB1, RNA5SP113, SPECC1L-ADORA2A, GFOD2, IL12A-AS1, AL392086.1, ENSG00000259700, HEXIM2-AS2, ARHGEF11, NEXN, SGO1, DLGAP5,
ZNF691-DT, KLF18, AC015845.2, ENSG00000272273, ENSG00000277427, OR4K8P, WDCP, ARHGAP42-AS1, LINC01116, LOC101927468, MEIG1, ENSG00000249049, TNFRSF10A-DT, RNF212B, MRGPRF, SVOP, FBXL15, C8orf33, SH3PXD2B, RNPEPL1, SAP30-DT, AC016773.1, LOC124902940, RPL32P29, MERTK,
UBXN6, ENSG00000235785, PFKP, ENSG00000253348, TMEM45B, LOC100506235, ENSG00000226200, DCN, AOX1, MT-TA, ENSG00000259078, ZNF615, POT1, BIN1, KIF7, PCBP4, SLC66A1, TEPSIN, ITGAX, AC073314.1, CNEP1R1, MVB12B, SH3BP5-AS1, LINC02035, RPL21P50,
HIGD1A, AL031429.2, AC016831.1, XYLB, NUCLEOLIN, PPIAP30, ENSG00000250343, HIF1A, ENSG00000272663, SRSF1, LINC00272, PLEKHG4, SNHG3, SURF1, THAP8, ADGRG7, NCAM2, SYVN1, NUDT3, ENSG00000279368, MCUB, WBP4, FBXO42, ENSG00000229204, SANBR,
ENSG00000226355, ETF1, UTP20, PSEN1, ANO1, TTC39A-AS1, DDOST, H3P11, ENSG00000204860, MRPL10, AC093677.2, THBS4-AS1, ZBED1, MYO1B-AS1, MUC15, AC068205.2, FABP3, TMEM87A, HLA-C, RPS12P17, ENSG00000280178, RPL19P14, ARL13B, VWA7, RNU6-284P,
HINT2, HIGD1B, ENSG00000250762, FZD7, CEP85, SCARNA17, IL37, TSC1, C10orf53, ATRN, ACVRL1, GPRC5D, DAXX, IRF1, AC108002.1, AC118755.1, RNU6-564P, ELOVL1, ENSG00000267507, UFSP1, UNC93A, LOC124900425, DUOXA1, PRMT3, CCNK,
LOC124900334, CLDND2, KCTD5, ENSG00000267179, ENSG00000280890, AC007405.3, AC078828.1, BCKDK, EIF4G2, CORO1A, NDUFAF4, CDC123, ENSG00000231758, MRPS34, RN7SL756P, IL2, MIR3665, UBL7, TRAPPC13, RNPC3P1, TRAJ7, LOC441239, VIRMA-DT, GPR84, LRBA,
ENC1, ENSG00000231703, TRBV6-4, MIR1183, CCNG1, RELT, ENSG00000273062, EXOSC9, MIR301B, EIF4A3, MBD6, RNA5SP178, ENSG00000232200, TBC1D8-AS1, AC004217.1, ZNF398, RN7SKP49, ARL5B, USP53, RANGRF, CD24, MIOS, DPM2, EMC4, TSNAX-DISC1,
AC074011.1, CATSPER1, FAM162A, ATF7IP, LURAP1L-AS1, PGAM5, GNG10, LINC02875, POLR3GL, SRRD, SNORD15A, ENSG00000227436, DENND6A-DT, AC008686.1, C16orf46, GPR176, CCNT2, RNA5SP486, MIAT, EIF2AK1, ENSG00000271894, TADA3, LAPTM4B, AP003419.2, TRDV1,
LINC02253, ENSG00000268105, GSTM3, RHOB, PCBD2, EEPD1, LINC02240, AC009292.2, ENSG00000279775, CD53, ZNF746, SRPRA, AL354919.1, CDV3, ZBTB25, GPR18, SPOCK2, ISCU, UPP1, IER3, CEP57L1, TNFAIP6, INPP5K, ELOVL7, PITPNM2,
UTP3, NIBAN2, PGAP4, GHRLOS, LINC02292, GPRC5A, LOC124902479, SH3BP5, NCAM1, ZNF669, ENSG00000228918, AC005837.4, STAG1, UBXN10-AS1, ENSG00000225914, EPHB1, ENSG00000228453, USP24, LYPLA1, NBN, AC005304.1, HRAS, PHTF2, NIPSNAP2, YWHAB,
ENSG00000229017, AL365273.1, MAD2L2, RABEP1, SNAP25, GABPA, RPL3P7, ENSG00000274949, C1orf220, CD3E, TGFBRAP1, ENSG00000259474, OR56B3P, KLF7, CENPV, EXOC6, ENTPD5, ENSG00000279836, ENSG00000224769, OR5M9, RPL7AP73, SFTA3, KRIT1, PPP1R26, TRBJ1-1,
PFKFB4, LOC105373757, Z99943.1, TRIM9, CHL1-AS1, MIR6775, LINC00635, GRIK1-AS3, ENSG00000231170, UBA7, ENSG00000235910, LIAT1, ARSB, AC116351.2, MAMLD1, ENSG00000240006, GMPS, ENSG00000257531, MIR1207, ASB6, MORN3, AC005759.1, PRDM7, ENSG00000236153, RNU1-15P,
ENSG00000280356, Vault-3, ENSG00000178636, PARP16, SNX9-AS1, DOK6, ENSG00000197536, SCPEP1, ZNF501, BBOF1, LMCD1, RNU6-821P, AC123768.2, ZNF383, THAP4, ENSG00000248528, PRDX6-AS1, LINC02412, MSMB, KCNAB2, MARF1, DACH1, AC114928.1, POLR2F, SACM1L,
ENSG00000234695, MSANTD3, RNU6-951P, AGAP3, ABCC10, TNFSF12-TNFSF13, CASP7, ENSG00000254427, PCSK9, RN7SL51P, AHNAK2, AFF1, TARBP1, TCTN2, ENSG00000266202, MIR4766, ADAM23, AC109347.2, IL13, ENSG00000258411, APBA1, AP001160.3, AC091045.1, LINC01547, SNORD30,
LY6H, ENSG00000261604, RNA5S8, RN7SKP241, LINC02418, BICDL1, TTLL11-IT1, RBMS2, UTP4, LINC02790, MIR3622B, PPP5C, ENSG00000276678, DUS1L, AZI2, CHP1, RNU2-2, C14orf132, RIBC1, H2AC12, AC009495.1, AC015878.2, RNU6-1258P, AC022537.1, BAIAP2-DT,
TFRC, RN7SL445P, MT-CO3, LINC02268, LOC124903916, JPT2, DUSP2, RNU6-205P, ST6GAL1, ENSG00000272645, OOEP, PDK1, IL12RB2, ENSG00000186854, ARL14EP, ARHGEF38, MGA, LOC124903670, PTPN20, MIR4276, ENSG00000270997, ENSG00000257921, AC135388.1, KPNA7, RPL17P20,
CDC42P1, FAM133A, MTFR2, SRP68, AL138686.1, DPYSL3, AL353803.4, ZNF397, MTCO1P8, ENSG00000270673, ESR2, TOR1B, WAPL-DT, AC015712.1, CENPX, MARCHF5, GNGT2, POLR2D, RNU6-1223P, RASGRP1, LINC01890, ZNF23, POLDIP2, LPAR1, RNU6-7,
ENSG00000205682, ENSG00000279646, LOC100420647, CEP41, HNRNPA3, CD40, HAGHL, AL355870.1, PCMT1, FNBP1, GMEB2, PKMYT1, CCL3-AS1, LINC00507, HARBI1, EIF4A1, MIR5708, ENSG00000227008, UBA1, USP10, LOC124900558, RPL23AP51, FARS2-AS2, JAKMIP2, ENSG00000244036,
NSG2, NCK1-DT, ST3GAL3, PSAT1, AC092652.2, PARVA, CSMD3, NOC3L, UBAC1, ENSG00000235943, LCK, PICSAR, ENSG00000224157, TSHR, RNU6-889P, RHOXF1-AS1, FRZB, THADA, EXPH5, SNORA73B, ENSG00000233825, ENSG00000228242, ITGA10, AC022634.2, PPIP5K2,
KCTD21, WIPI1, ABCC5-AS1, ENSG00000258175, NDUFB7, RABL3, JMJD7-PLA2G4B, FYN, ZNF778-DT, ZNF629, FDFT1, PIK3CA-DT, LOC105369187, TUBGCP6, DENND4C, PTPRG-AS1, ALK, SYN2, WDR75, ORC4, IPPK, ORAI3, ENSG00000256248, LINC01690, RPS15AP30,
RUNDC3B, SNX30, ENSG00000271322, ENSG00000235060, ENSG00000245281, AC093503.1, PDXP, AHNAK, SNORD114-2, SLC2A13, RETN, MED10, CPEB1, STING1, UHMK1, MEGF11, OR10R3P, CHCHD7, NOSTRIN, PCYOX1L, RPL26P11, YPEL3, RN7SKP23, CNPY4, USP21,
ENSG00000249590, LAT, UGT2A2, RASD2, ENSG00000279631, PPP4R3B-DT, MAP3K9, TRAPPC10, AC027338.2, ART3, ENSG00000236932, VAC14, PNP, DPT, LOC105370473, NDRG2, COL21A1, AC003102.1, LOXL1, TMED9, RBM10, MIR4706, AC005224.1, ADCY4, INTS11,
LOC105373418, HGSNAT, AC004156.1, MYO15B, COL3A1, TIGAR, ENSG00000272677, TM2D3, RPRD1B, ZNF770, ARL3, MCM4, AMER1, ADORA1, MGAT4A, SDK1-AS1, FAM171A1, ITGBL1, SELENBP1, ENSG00000226819, TRABD2B, AFMID, AC100791.2, LOC124903420, AL158071.5,
MAMDC2-AS1, ENSG00000263709, SF3A1, PIGP, CUL7, ZNF407, RANBP2, SEC23A, AC078802.1, MLPH, MED26, HSD17B1-AS1, RBM12B, CYB5A, ARHGEF28, SND1-IT1, LRRC74B, LINC02774, GCNT7, GLUL, PDCD6, RPL35AP6, AL590133.1, HMCN1, SEC13,
MANSC4, ENSG00000264545, ZNF221, LY6G5B, AL355297.2, H2AC15, ENSG00000226965, FGF18, PLA2G2F, ESRP2, AHCYL2, LINC00881, ENSG00000217094, TAF11, AP1S3, GNGT1, ARMC9, NPM1P50, WDR35-DT, ABHD14A-ACY1, LINC00871, ZNF607, GANAB, SLMAP, ENSG00000279917,
ARHGEF18, KRTAP12-4, CENPB, SH3BP5L, SUV39H1, PRSS2, ZNF385B, ANKFN1, AC027682.4, LMNTD1, CASK, ENSG00000282682, AC018730.1, RNU4-9P, PRIMPOL, PLPP1, CDPF1, ENSG00000254010, RN7SL299P, MEF2C-AS1, AC004053.1, TMEM38A, CNTN4, ENSG00000269516, ENSG00000253683,
AC005540.1, KIF16B, MRPL20-AS1, AL096677.2, AC103740.2, SRXN1, VN1R64P, ICMT-DT, ENSG00000255968, AC087477.5, GPHRB, EIF2B2, RPS6P12, TNFAIP3, CLTA, LINC02734, C20orf204, TDRKH, VPS8, ENSG00000262670, CEBPG, PIK3CA, GTF3C3, DCBLD2, ENSG00000259720,
ESYT3, AC134312.6, KANSL2, BAIAP2, AL078599.2, TOM1L1, XRCC2, SLC27A1, PLEKHH1, FMNL3, LINC03235, DPH5, ENSG00000232118, MAP3K6, GSTA4, INTS6L, CBLN3, LINC02168, SACK1A, NIPAL3, RINT1, RAB11FIP2, AP001107.3, IRS1, FAM215A,
GNG7, TRAPPC12, AL035420.3, LDB3, NCK1, PUS7L, MYL12-AS1, ENSG00000225650, RWDD1, ZNF267, ENSG00000261884, AC004917.1, ZP1, FBXO36, STRN, POLR2B, TRIM3, AC106892.1, ZNF93, PDCD5, ENSG00000200708, HSD17B4, ENSG00000259060, AC104653.2, AC026803.1,
PNISR, ENSG00000267678, LYPLA2, OPRK1, SDK2, SCARNA3, ENSG00000279329, AF127936.1, POLR2E, TRBV11-3, AC040904.1, C5orf46, PAQR9, RAB4A-AS1, LRIG1, ZBED5, BX284668.6, DPY19L1, MARCHF6, AL359682.1, TXNDC5, ENSG00000225720, TFAP2C, ENSG00000214559, MIR8066,
SMG1, ARVCF, ENSG00000258711, LINC01108, RNU5E-6P, SAR1A, YME1L1, LMBRD1, PTK7, AC114550.2, AC022034.4, DNAJC27, TTC12-DT, NUP58, ENSG00000274269, ENSG00000224418, LINC01126, CBLN2, BTNL9, WNK1, ACSM2A, ENSG00000279503, DDX21, E2F6, ENSG00000261029,
AL390066.1, VCL, COX6CP15, AGR3, TNFRSF14, ENSG00000239696, AL359710.1, MTLN, PUF60, ENSG00000133961, ABCA5, SLK, ZNF207, MIR7111, IP6K2, TRPM3, ENSG00000255339, ADGRF5P1, CRIM1-DT, AC012501.2, ZNF689, MAB21L3, TRIM44, ENSG00000229259, GPR137C,
OSTCP1, IGLV3-9, GRM7-AS3, LOC102723324, LAMTOR1, MOB1B, ENSG00000203761, PPP1R8, KIAA0753, ENSG00000213087, TPRXL, MCL1, RBM26-AS1, ENSG00000234782, ENSG00000272146, ENSG00000278144, ACHE, LOC101929609, RBM3, PCMTD1, SRP72P2, LAX1, ENSG00000257225, LINC02481, GRPEL2,
QTMAN, CXCL13, DNASE2B, TPST2, CYSLTR2, MED13L, MEAK7, ZNF563, CD96, ENSG00000268533, LRAT, ENSG00000261635, RAD51AP1, FGF12, LINC02482, AC068389.2, ENSG00000235497, ENSG00000249372, PHB1, LOC100996437, DUSP8, ENSG00000224195, LOC124904114, TAF5, MBOAT2,
PCDHGA9, LOX, PAQR3, ENSG00000254779, LINC02725, TMEM232, ZNF286A, INKA2-AS1, COSMOC, WDR89, MZF1, AC004825.2, ENSG00000183055, ECD, CALD1, ENSG00000272053, CXADR, PYGO2, LINC02293, ENSG00000263017, SLC2A2, STX16-NPEPL1, AC020978.4, AL356421.2, THTPA,
KCNK1, ENSG00000230300, EXOC4, ENSG00000237438, DMGDH, KLF5, RPS20P28, ENSG00000223741, KRTAP4-8, MIR6876, ENSG00000258511, ADGB, FAM193A, ZNF304, PKNOX2-DT, ENSG00000242073, SEPTIN5, RPL22, TXNRD1-AS1, PDE7B, AC114956.3, MIR6165, TP53TG1, LOC124900256, AL158071.4,
ENSG00000274817, ERC1, ENSG00000261303, ENSG00000226024, ENSG00000214826, ATP13A4, FAM204A, HCP5, TCN2, GAL3ST4, AC008395.1, STX2, SLC38A2-AS1, UBXN2B, TRIM13, ZMYND8, MTND2P40, SCAND3, RPS3AP55, AL592071.1, TMEM267, NDUFV1, FLYWCH1, DPM3, SLC35E2B,
RN7SL329P, ZBTB45, MRPL46, ODAPH, ZNF354C, ENSG00000259179, ENSG00000232787, GOLM1, LOC100418885, NOXO1, BIRC2, LINC00951, MYO3A, PMPCB, COL1A1, UBD, YTHDC1, ST3GAL1, ZNF407-AS1, TAX1BP1, PWWP2A, SPINT3, MIR181C, CDR2-DT, SHD,
OR56B1, TTC3, ASPG, RPS20, LINC02981, ZFHX3-AS1, AC025031.4, TMEFF1, ENSG00000269110, RNU1-124P, ENSG00000229715, GCLM, YWHAH, TAF10, RDM1, HINT1, ENSG00000237137, MT-TW, U2AF2, NR1H3, SEPTIN7P1, ENSG00000240050, ENSG00000261235, AL645608.4, FAM86C1P,
STK16, PLEKHS1, FAM171A2, BBS5, FBXL19, MRPL53, TRIP12, PARL, TRAV12-3, CCDC163, PRRC2B, HDX, PLCXD1, DLGAP2, GYPE, NAPG, RWDD3-DT, RN7SL847P, EIF5A, RGS17, ENSG00000251644, SWT1, CALR, ENSG00000270872, IFI44,
ENSG00000271919, ENSG00000228404, RBM20, TAB2, CLEC4G, PRIM1, ACTR3, AC007249.1, PLRG1, DNAI7, STX10, ENSG00000261717, MCMBP, FTX, MAX, GLIPR1L1, CDKN2AIP, HOXB-AS3, HSD11B1-AS1, ENSG00000237021, TPD52, MTRF1L, ECSIT, STRADB, LOC392266,
RAC1, RN7SL716P, MEIS2, UQCC4, ENSG00000205622, ENSG00000253618, PAK5, LINC00934, AC096558.2, ENSG00000250995, BZW1, NFKB1, H2BC8, RPL3P2, CARM1, DERL1, IQCK, ENSG00000230284, SCFD1, CLEC2D, TNC, GOLGA8B, MTA2, UBR5, PNN,
MIR3180-5, TRAPPC2L, RNASEH2B, KRTAP5-2, ADAP1, LAP3, MIR648, APBB1IP, ENSG00000178882, SPDL1, SPECC1L, CCDC93, ENSG00000234502, RNU6-681P, CDK1, CFAP95-DT, AC084809.1, CPPED1, AC005901.1, STK24, LINC02498, TIMM17B, ENSG00000218198, CD226, PADI4,
MIR548F3, SLF2, ENSG00000233963, AC068254.1, MRPL39, CCDC149, TMEM33, ENSG00000174840, ASTN2, ENSG00000264187, RPS6P14, ARHGEF2, ENSG00000251485, ENSG00000185168, GPATCH11, GRAP2, ANKRD13C-DT, ENSG00000246982, CCNYL2, DNAJC24, ENSG00000229693, ARHGEF10, AC104777.1, BRD7, CLASP1,
LNCSRLR, NTRK3, ENSG00000250061, C9orf85, LOC105371574, QSER1, PSMA8, ACSBG1, GPM6B, DONSONP1, NFE2L1-DT, SLC26A11, ITPRIP, PODXL2, PHF3, OR52H2P, ENSG00000213205, LINC02728, PTGES3, ALDH4A1, RAB24, AP2A1, TUBGCP4, SPAG1, DNTTIP1,
RPL7AP53, WFS1, LOC100420211, SLA, SCGB1D4, ADRA2B, ENSG00000281656, EVA1C, ENSG00000235280, AC100793.2, LOC153910, KRTAP4-7, CAPN2, LOC101928796, CUX1, TBCCD1, ENSG00000256206, AC012508.2, XRCC6P4, ZNF823, THBS3, SLC75A1, EIF2B4, PRMT1, LOC105370489,
ENSG00000233664, RPL21P18, TRAPPC5, URGCP-MRPS24, IFRD2, ENSG00000228737, HIVEP2, MIR4726, LOC101926956, AC004069.1, CXCL9, ATG13, USP46-DT, ENSG00000279322, ROR2, SLC2A3, B3GALT9, IRF2BP2, UGP2, NUP214, ENSG00000257896, LINC00607, ENSG00000280357, MBNL2, LOC124904890,
SIPA1L1, ENSG00000237251, PEX7, HCAR1, OPRL1, TRIM25, IQCH-AS1, PARAIL, ZER1, AC127459.1, ZNF500, UBE2J1, TTLL12, C1QTNF6, UGDH-AS1, PRAG1, AC079310.1, CDADC1, TRBV7-3, SIGIRR, NSUN3, ABCA12, MC2R, KCNQ5, ENSG00000249664,
AMPD2, ENDOD1, ENSG00000227486, DUS4L, AMOTL1, TVP23B, SRF, NCOA5, AL138767.1, PDE7B-AS1, DPP10-AS1, CENPS, ENSG00000237092, SCARNA20, LOC105374655, BANK1, SNAPC5, NEK1, CATSPERE, ANKRD18B, NTM-AS3, SLC43A1, UCHL1, DPY19L3-DT, ZNF292,
ENSG00000248702, PHYHIP, SCYL1, WTAPP1, GNAS, ENSG00000259675, ENSG00000261232, ADGRE2, MIR300, SKIDA1, ERCC8, ZNF490, TRAJ33, KCMF1, EMB, USP21P2, ENSG00000237864, CCDC110, NOC4L, ENSG00000215154, COA1, MYORG, THAP10, ENSG00000273331, LOC100128093,
ENSG00000257146, ENSG00000237274, RPS6KB1, AC025754.1, ZNF114, ZSCAN16-AS1, SMCR8, MAFF, ENSG00000234060, ENSG00000196295, CPQ, USE1, ZFAND4, MBD5, UBR3, ERN1, LOC100419512, CYP51A1, CHMP4C, SPMAP2L, AC134043.2, ENSG00000179082, VAPA, CSNK1D, ENSG00000232848,
LINC01608, LOC124901048, RGS5, MIRLET7A2, LOC124900307, CELF3, ARL14, ENSG00000259799, LINC03146, RNU6-1013P, DCTN5, EID3, EML1, MLECP1, LINC02424, LOC133332, CATSPERD, ENSG00000266933, PCDHB1, STKLD1, F2RL1, PKN3, GPRIN2, ENSG00000257773, ELMO3,
BCAN-AS2, GLMN, RNA5SP360, PIK3AP1, ENSG00000224579, WNT10B, RNU6-841P, HOOK3, SPG21, AC118658.1, PPM1K, SNHG10, AL356289.1, SEPTIN7P13, AC106799.1, TPSD1, GABBR1, SAGE1, SLFN12, AL360270.3, PPFIA4, MARCHF4, HDHD3, AL137246.2, DTYMK,
MYH10, XPO7, TTC14-DT, SSX2IP, CCL26, KRT223P, SOCS2, RTF1, EIF2A, TLN2, ZNF232, RANBP9, AC112219.2, ENSG00000280744, AL162595.2, SOCS1, HLA-DMB, AJ011931.1, ELOA-AS1, AKR1D1, ENSG00000279320, MALRD1, SNORD58A, TDRG1, XAB2,
IST1, AC087235.2, AC079988.1, RUVBL1-AS1, STAT4, SH2D4A, ENSG00000280571, RSPH1-DT, MLLT1, LRRC37A6P, AC034238.2, ENSG00000219159, KDM5C, PPP1R42, RNF44, AC104129.1, SH2D1A, ENSG00000273299, C3orf49, BTN2A3P, CORIN, LINC00629, AC006017.1, SPTLC2, PXN-AS1,
ENSG00000257037, AMACR, ZBTB6, OAF, ENSG00000251161, TDRD7, B3GNT8, ASH2L, DDAH2, PCBD1, KIAA1549L, PIWIL2, C1orf21-DT, MRPL35P2, CARD14, HNRNPH1P1, RPGRIP1L, ELP3, AL360014.1, SNX27, DRC12, NDUFS6, DLL1, FCRLA, FAM161B,
ENSG00000236347, IKBKB, HEXIM1, SNX29P2, FAM114A2, ENSG00000226668, CDH19, PLPP6, ENSG00000268784, ENSG00000231579, FUNDC2, RPS8, CSDE1, KIAA1191, NCAM1-AS2, PTK2, PABPN1, AL136987.1, SNX30-DT, ENSG00000232320, RNU6-364P, ZNF671, ERVK3-1, FASTK, C8orf88,
LINC00454, PPIA, RNU11, DCLK3, ENSG00000269038, MAN2A1, HNRNPAB, RPS4XP11, RNVU1-28, ENSG00000255730, RPL5P8, AC009093.4, AC091946.2, BAG3, GS1-24F4.2, AC139149.1, ENSG00000226747, SETX, GASK1A, LHFPL1, DRC10, GON7, AC026202.2, CD99, ENSG00000205018,
TUBA4B, ENSG00000196085, AC005391.1, TNFSF12, NOP14, H2BC21, MED13, L3MBTL3, ENSG00000227953, RPS29, ANKUB1, ZNF468, CSRNP3, ENSG00000258384, ADH5P3, RASA3, LYNX1, CARHSP1, ZNF271P, ACBD3, SNORD114-31, SNORA78, NRIP1, GLRB, CASC17,
TMEM184B, PPFIBP2, AL590666.1, AL049651.2, AC012462.2, UGT2B10, MRPL51, ATF3, AC133552.5, AL365436.2, ENSG00000230098, AL445645.1, MCHR1, USP40, ACOT13, AC018558.2, LOC105374971, TMEM26-AS1, CFAP184, LINC02464, AC022164.1, LINC02731, PSMD7, RARG, AL049648.1,
RNA5SP146, CHMP4A, LINC01495, SLC2A9-AS1, AC106871.1, LRRC20, SIRLNT, PGCKA1, SLC36A4, PTGDR, CHMP3, TLNRD1, AGPAT4, ENSG00000240535, AP003086.1, ENSG00000248537, ENSG00000251675, MRPL47, ENSG00000283582, LOC101929413, ENSG00000280177, B3GALT4, ZNF511-PRAP1, TRBV12-1, ZNF721,
LOC124902333, BLTP3A, ENSG00000252850, LINC01946, RAET1E-AS1, AC117460.1, UQCRFS1-DT, AC004233.3, SMYD3, SLC35H1, TPM1, PRADC1, TPCN1, AC131210.1, GALNT7-DT, CHROMR, ENSG00000171570, ENSG00000281808, LINC01943, MOAP1, PARP1, RHBDL3, SYN1, ENSG00000225981, MIR4271,
ENSG00000236030, LOC101927269, CAAP1, INHBE, CEP97, LOC124900433, ADORA3, NARF, TP53AIP1, TMEM105, SMARCAD1-DT, ITSN2, KCTD1, SPRYD7, PPP1R12C, ENSG00000280331, IL16, AC004231.3, LYN, MECP2, LOC105372424, RBM39P1, RPL21, TINAGL1, ENSG00000228252,
CHMP7, BRCA1, LINC03122, ENSG00000263809, ANKDD1A, ABCB4, NDOR1, IL21, ZNF254, CYP3A137P, CLDND1-AS1, USP4, USP49, MIRLET7F1, UGT2B28, ATP5PB, MIR5696, C6orf62, ENSG00000231328, MROH7-TTC4, MIR3165, AL023693.1, TAF13, ENSG00000259286, ENSG00000267426,
PEA15, ASB9, DEF6, SLC33A1, NUBP1, MYRIP, METTL21A, PAPSS2, OVGP1, MYO5BP3, LPP-AS2, PIN1-DT, MYBPC1, USP38, LOC105374780, ENSG00000231304, PTPN18, UCHL5, SRD5A3, RNU2-10P, RNU6-943P, ENSG00000279476, NAP1L1P3, HYCC1, PTP4A2,
ENSG00000231585, LOC112268198, LOC100507250, PLCXD2, TPRKB, HSD17B10, ENSG00000256566, SLC9B1, ZDHHC17, LFNG, BIK, RNA5SP20, POLG-DT, AC016738.1, ENSG00000205822, LINC00857, CLEC2A, PTPRJ, ZFHX3, SPATA4, ARL4A, PLBD1, RAD51, ACSS1, FSCB,
Z98752.4, RPUSD2, NCAPD2, JUNB, RN7SL470P, POP1, OARD1, YOD1, ENSG00000223815, SNRNP200, CSGALNACT2, ZNF225-AS1, TIGD4, ENSG00000259059, SEMA4B, C12orf56, ENSG00000181227, VN1R35P, ZNF287, ENSG00000271576, ENSG00000275559, AC027279.1, TMEM244, XKR7, HAS2,
RYK, AC092807.1, LINC01179, TPM2, CPE, AC034102.6, CNTNAP1, MRPL36, GMEB1, METTL1, PLEKHH2, AC104640.1, DCAF6, TIMM8B, SLC66A2, SPATA7, TAPT1, CSMD1, SIRT4, GSTM1, APIP, ZFAS1, LYRM7, AL645941.1, AEBP2,
LINC00668, NPHP4, POU2F1, LOC100422225, OCIAD2, AC092669.1, AC140725.1, CD36, LOC105369728, ENSG00000271943, GALC, SOX5, AL158152.2, PCLAF, DGKI, INPP5B, MAPK6-DT, HS3ST1, FCHSD2, AC135048.3, CCDC126, CPNE5, SURF2, MPP2, STK35,
AL157392.5, AC005746.3, ENSG00000230695, ZNF502, AC126696.1, CERS6-AS1, LOC105370024, ENSG00000283619, ZNF780B, ENSG00000257135, CPSF1, RNF150, PDIA3, LOC124900295, RNA5SP155, AC026495.1, MRPS18CP7, SPART, TRIT1, BORA, IKBKB-DT, ENSG00000235945, MARCHF9, STK17A, OGG1,
ENSG00000254536, TMEM161B-DT, BACH1-IT1, ENSG00000253582, AC078850.2, COPRS, SEPTIN6, C11orf96, RNF170, ARFIP1, DNAJC6, ENSG00000254780, SLC71A1, ENSG00000228111, ENSG00000255159, ENSG00000233672, RPIA, LARS1, PRICKLE2-AS1, ARL5A, SFR1, ENSG00000278980, NKIRAS1, ESPL1, TMSB4X,
WDR82, AC023481.1, ENSG00000274121, ST3GAL4, ENSG00000259372, PDXDC2P-NPIPB14P, WDR27, AC005972.1, ENSG00000231441, ZNF724, ENSG00000267422, ACADS, FRG1HP, TRMT1, TMEM179B, EPB41L3, AC084357.2, SBK1, H2BC18, COL9A1, RIMKLB, RFXANK, MIR4455, AARS2, MIR361,
TBCC, A1BG, MAGT1, NCKAP1, RNU6-55P, IDI1, MISO1, GHITM, TMEM116, LINC02522, TRHDE, AC007223.1, FECH, AP000911.1, RPL21P57, S100A12, RPL18AP14, PRKCA, ENSG00000177738, LINC02328, ENSG00000279591, KRT79, RSPH4A, PFDN1, ENSG00000251504,
FAM163B, RNVU1-14, ENSG00000225975, EXOSC3, GRB14, AC093915.1, ENSG00000249406, STK25, THOP1, ANKRD10, RPL5P18, LOC105372725, GTPBP2, ENSG00000234509, CASD1, ENSG00000259231, TEX38, EIF2AK3, LOC105375341, SCYL3, TRIM65, AC011726.3, RNU6-479P, ABCC2, AC005580.1,
RHOBTB2, RHOF, STAG2, SLC9A1, SLC38A2, AC121761.2, CAPN10, AC005288.1, TMSB4XP4, TRMT5, TLDC2, SLCO4C1, CIB2, RNVU1-19, BTBD19, AF111167.1, SNRNP70, VPS13C, MSH2, BNIP3L, ENSG00000233975, ENSG00000236248, PRKCB, PRKG2, RNU6-964P,
MTA1, FRAT2, RNU1-77P, ENSG00000258376, ELK2AP, LOC105376292, NOA1, LYL1, AP5M1, ZNF146, PKP4-AS1, HAUS8, CCL27, ENSG00000249740, GART, CDH23-AS1, RPL9P12, ROR1-AS1, SYNGR3, ATR, RPAIN, LDLRAD4, AF111169.2, H4C13, ENSG00000231747,
SFT2D2, LINC01018, ENSG00000259171, ENSG00000273030, ENSG00000280426, RNVU1-34, UQCC6, GET4, TROAP, MSI1, AP000462.1, TMPOP2, LRRC49, IQUB, NSUN2, DHCR7-DT, LOC124903931, RPS4X, AL135960.1, ENSG00000243501, CLIC4, SGCB, FBL, SPPL2A, LINC01888,
ENSG00000279742, CHGA, ENSG00000219491, RNU6-1220P, SETD4, SCAND1, AC020891.2, AC003988.1, ENSG00000246889, CDC25B, CELF1, SLC38A4-AS1, AC105206.1, AL136309.4, RPL13A, ENSG00000257767, VCAN, ZNF684, ZNF682, LOC105369885, LINC01875, SMC3, AC073869.5, PMEL, AC093277.1,
TOMM70, TTC32, POLA1, RAD52, LARP6, IGF2R, FBLN1, AKAP6, FEM1C, CKLF-CMTM1, MKNK2, PPP2R5E, AMDHD1, RP2, ENSG00000271495, MTFP1, LOC124903037, MCRIP1, AC016229.2, ENSG00000273724, MARCHF7, ZNRF3, AXIN2, ENSG00000229992, C22orf39,
KIF5C, PC, FKBP1B, SMG1P1, CILK1, S100A11, PRSS23, ATP5PF, LOC124905170, RPL36, ENSG00000280152, MIR549A, FMC1, PPP2R3B, GMFB, SLC60A1, SPATS2, RPL34-DT, AL049871.1, SELENOP, GNS, DHRS11, SELENOM, ENSG00000278963, TRPM2,
ENSG00000257894, AC108134.3, CYB5R3, LY86-AS1, CSNK1G2, CNIH4, AP001208.1, LOC124903254, GXYLT2, ENSG00000282502, RTL9, RN7SKP8, AC023421.2, SLAMF7, LOC124904039, AC246787.2, PGAM2, TGFBR1, ELOC, ADPRM, AC022098.2, ABHD13, LHPP, P3H2, ENSG00000229625,
BNC2, AC108134.2, KCTD18, ENSG00000279752, CISH, AC092435.1, MYBL2, ENSG00000124593, PCYOX1, LOC100419154, RARS1, ENSG00000267618, CAMK1D, CUL4B, ENSG00000267228, PCNA, RADX, TASOR, FBN1-DT, ENSG00000243680, PICK1, ENSG00000261439, DDX19A, LOC105379327, ENSG00000249776,
AP5B1, FRA10AC1, TMEM192, AAAS, SLC68A2P, MIR3680-1, KCNMA1-AS1, RN7SL371P, LINC02608, RNA5SP531, MTND4P16, ICAM5, ENSG00000237879, CREG2, CHCHD1, DEMA1, CD63, PBX3, PUS7, PELP1-DT, GSTZ1, ENSG00000267334, SAMD7, GTF2H3, KDM4C,
SPDYA, ITPR1, ENSG00000166272, ENSG00000280893, ENSG00000264659, LINC02492, AC124276.1, RNU6-411P, CD200, RNF128, PRPF4, WHRN, GAS5, FRMD5, USP11, PMPCA, ENSG00000231793, ENSG00000272865, ACOX3, MIR3926-2, LINC01985, LINC03103, ENSG00000279644, AC091965.1, BALR6,
ERF, ENSG00000256904, ENSG00000259380, AC073115.1, WASL, SLC39A6, NAA80, PRKRA, ENSG00000279799, ALPL, TNFRSF10A, SLC10A7, TSPAN9-IT1, CHD4, ING1, FBXO47, SNORD111, CAST, DDX17, CCDC28A-AS1, KRABD3, KRT5, ANKS6, RNU1-132P, FREM2,
EDEM3, XRCC6P3, DDX52, ZNF45, LNP1, LINC02747, ENSG00000276058, AP001157.1, KAT6B, TRIOBP, CCP110, LINC03227, HPD, AL096814.1, ENSG00000239569, CIAPIN1, RN7SL353P, SYT4, ENSG00000236677, CDK6, ITGB5, LINC01072, INTU, IFT56, ENSG00000217120,
RNF214, RAB3IL1, CDK19, RIPOR1, LOC101927608, FAM78B, LOC107985535, ENSG00000277583, ENSG00000251802, CARF, PRR27, RPEL1, H3C11, TZMP1, LOC124900469, LINC01886, MRPL13, NREP-AS1, AC090115.1, ENSG00000279401, LETMD1, AC004233.1, SAMD3, PTOV1, ENSG00000261459,
CDH13-AS2, ATP5F1E, ENSG00000248895, CYB561, AL158832.1, ENSG00000224093, ENSG00000224667, SLC25A34, ADAM11, NT5DC3, DYNLT2B, ENSG00000269054, LINC02777, TMTC4, ARHGAP25, GNL3L, SLC27A3, ENSG00000253111, ENSG00000244009, DPP6, ENSG00000228512, MIR1264, MDFIC, ZNF213, NAA20,
RNA5SP276, ZSCAN10, LINC02048, CAMTA2, ARFGEF1-DT, ENSG00000214886, CDH1, MRTFB, MPHOSPH10P1, NUP35, CADPS, URGCP, AC104985.1, NRAD1, GLP2R, ELK4, AC010547.2, ENSG00000230562, LINC01003, RBMS3, CCNT1, LOC124900275, HNRNPA1P57, CROCC, PCDHB5,
PBX1, MED6, PSMB10, ENSG00000260526, ENSG00000258704, KCNQ2, FOXJ3, CD320, TAFA1, LOC105370061, STOML2, ITFG2, MTCO2P15, TBC1D32, MOCS2, GABRA2, SYT5, ENSG00000259238, ZNF547, RPL27AP6, ALDH3A1, KCNB2, MRPL52, RPS21-DT, ENSG00000277795
